# embryonic placenta morphogenesis

Organism: Macaca mulatta
Source: Gene Ontology annotations
Aspect: biological process
Evidence codes: IEA electronic annotation

The process in which the embryonic placenta is generated and organized.

Genes annotated directly (1):
- IGF2 (insulin like growth factor 2): involved in, IEA

Further genes annotated to more specific terms (1):
- BMP7 (bone morphogenetic protein 7)

Identifier: GO:0060669
Parent terms: is a embryonic morphogenesis; part of embryonic placenta development
Child terms with annotated genes: labyrinthine layer morphogenesis (1)
